Organism: Homo sapiens
Source: Probes & Drugs

Targets (76):
- KDR (kinase insert domain receptor): biochemical pActivity 8.1
- BLK (BLK proto-oncogene, Src family tyrosine kinase): biochemical pActivity 8.05
- PTK6 (protein tyrosine kinase 6): biochemical pActivity 6.5
- MARK2 (microtubule affinity regulating kinase 2): biochemical pActivity 6.35
- RPS6KB1 (ribosomal protein S6 kinase B1): biochemical pActivity 7.55
- MAPK9 (mitogen-activated protein kinase 9): biochemical pActivity 5.9
- PLK4 (polo like kinase 4): biochemical pActivity 7.2
- PASK (PAS domain containing serine/threonine kinase): biochemical pActivity 5.9
- PDGFRA (platelet derived growth factor receptor alpha): biochemical pActivity 8.5
- RPS6KA3 (ribosomal protein S6 kinase A3): biochemical pActivity 6.7
- MARK3 (microtubule affinity regulating kinase 3): biochemical pActivity 5.85
- SLK (STE20 like kinase): biochemical pActivity 7.3
- ACVR1 (activin A receptor type 1): biochemical pActivity 6.6
- AURKA (aurora kinase A): biochemical pActivity 8.3
- EPHA2 (EPH receptor A2): biochemical pActivity 7.75
- IGF1R (insulin like growth factor 1 receptor): biochemical pActivity 7.0
- PDGFRB (platelet derived growth factor receptor beta): biochemical pActivity 9.0
- LRRK2 (leucine rich repeat kinase 2): biochemical pActivity 7.2
- FRK (fyn related Src family tyrosine kinase): biochemical pActivity 8.3
- CDK8 (cyclin dependent kinase 8): biochemical pActivity 7.3
- STK3 (serine/threonine kinase 3): biochemical pActivity 7.25
- FER (FER tyrosine kinase): biochemical pActivity 7.75
- MAP4K2 (mitogen-activated protein kinase kinase kinase kinase 2): biochemical pActivity 7.0
- LYN (LYN proto-oncogene, Src family tyrosine kinase): biochemical pActivity 8.45
- MST1R (macrophage stimulating 1 receptor): biochemical pActivity 7.5
- LTK (leukocyte receptor tyrosine kinase): biochemical pActivity 7.7
- ERBB4 (erb-b2 receptor tyrosine kinase 4): biochemical pActivity 5.9
- KIT (KIT proto-oncogene, receptor tyrosine kinase): biochemical pActivity 7.95
- PTK2 (protein tyrosine kinase 2): biochemical pActivity 7.15
- TNK2 (tyrosine kinase non receptor 2): biochemical pActivity 7.5
- CSF1R (colony stimulating factor 1 receptor): biochemical pActivity 7.95
- FLT3 (fms related receptor tyrosine kinase 3): biochemical pActivity 7.9
- ITK (IL2 inducible T cell kinase): biochemical pActivity 8.4
- MAP2K2 (mitogen-activated protein kinase kinase 2): biochemical pActivity 6.5
- MET (MET proto-oncogene, receptor tyrosine kinase): biochemical pActivity 7.65
- FLT1 (fms related receptor tyrosine kinase 1): biochemical pActivity 9.15
- FGFR1 (fibroblast growth factor receptor 1): biochemical pActivity 8.15
- ROS1 (ROS proto-oncogene 1, receptor tyrosine kinase): biochemical pActivity 6.45
- BTK (Bruton tyrosine kinase): biochemical pActivity 7.6
- MAP2K1 (mitogen-activated protein kinase kinase 1): biochemical pActivity 6.6
- LIMK1 (LIM domain kinase 1): biochemical pActivity 5.9
- NTRK2 (neurotrophic receptor tyrosine kinase 2): biochemical pActivity 6.95
- HIPK4 (homeodomain interacting protein kinase 4): biochemical pActivity 7.45
- TYRO3 (TYRO3 protein tyrosine kinase): biochemical pActivity 7.1
- NTRK1 (neurotrophic receptor tyrosine kinase 1): biochemical pActivity 7.05
- TAOK1 (TAO kinase 1): biochemical pActivity 6.65
- RET (ret proto-oncogene): biochemical pActivity 8.8
- ROCK2 (Rho associated coiled-coil containing protein kinase 2): biochemical pActivity 7.2
- PDPK1 (3-phosphoinositide dependent protein kinase 1): biochemical pActivity 6.0
- AURKB (aurora kinase B): biochemical pActivity 7.95
- NTRK3 (neurotrophic receptor tyrosine kinase 3): biochemical pActivity 8.85
- PRKD2 (protein kinase D2): biochemical pActivity 5.9
- NEK2 (NIMA related kinase 2): biochemical pActivity 7.1
- FGFR3 (fibroblast growth factor receptor 3): biochemical pActivity 7.6
- MAP4K4 (mitogen-activated protein kinase kinase kinase kinase 4): biochemical pActivity 6.95
- SRMS (src-related kinase lacking C-terminal regulatory tyrosine and N-terminal myristylation sites): biochemical pActivity 6.55
- MATK (megakaryocyte-associated tyrosine kinase): biochemical pActivity 6.5
- ROCK1 (Rho associated coiled-coil containing protein kinase 1): biochemical pActivity 6.8
- PTK2B (protein tyrosine kinase 2 beta): biochemical pActivity 6.6
- MAP3K20 (mitogen-activated protein kinase kinase kinase 20): biochemical pActivity 5.6
- FYN (FYN proto-oncogene, Src family tyrosine kinase): biochemical pActivity 7.7
- CSNK1G1 (casein kinase 1 gamma 1): biochemical pActivity 5.5
- INSR (insulin receptor): biochemical pActivity 7.35
- MKNK2 (MAPK interacting serine/threonine kinase 2): biochemical pActivity 6.75
- MINK1 (misshapen like kinase 1): biochemical pActivity 6.5
- CDK7 (cyclin dependent kinase 7): biochemical pActivity 5.4
- CSNK1D (casein kinase 1 delta): biochemical pActivity 6.0
- IKBKE (inhibitor of nuclear factor kappa B kinase subunit epsilon): biochemical pActivity 7.6
- AXL (AXL receptor tyrosine kinase): biochemical pActivity 8.9
- ALK (ALK receptor tyrosine kinase): biochemical pActivity 7.2
- LCK (LCK proto-oncogene, Src family tyrosine kinase): biochemical pActivity 8.4
- SRC (SRC proto-oncogene, non-receptor tyrosine kinase): biochemical pActivity 7.5
- PLK3 (polo like kinase 3): biochemical pActivity 5.75
- SYK (spleen associated tyrosine kinase): biochemical pActivity 7.3
- FES (FES proto-oncogene, tyrosine kinase): biochemical pActivity 7.05
- RPS6KA5 (ribosomal protein S6 kinase A5): biochemical pActivity 6.1

Compound: PD085907
